Organism: Homo sapiens
Source: CellMarker 2.0
Tissue: Lung
Condition: Lung Adenocarcinoma

Marker genes (3):
- LEF1 (lymphoid enhancer binding factor 1): experiment (PMID 35184398)
- SELL (selectin L): experiment (PMID 35184398)
- CCR7 (C-C motif chemokine receptor 7): experiment (PMID 35184398)

Cell type: Naive CD8+ T cell, Lung, Lung Adenocarcinoma
Papers: Single-cell RNA sequencing reveals the multi-cellular ecosystem in different radiological components of pulmonary part-solid nodules. Clinical and translational medicine 2022 (PMID 35184398)
